Organism: Mus musculus
Source: Alliance of Genome Resources disease annotations
Evidence codes: IEA electronic annotation; TAS traceable author statement

Associated genes (1):
- Ofd1 (OFD1, centriole and centriolar satellite protein): implicated, TAS (Ofd1<tm2.1Bfra>) PMID:16311594 | implicated via orthology, IEA based on OFD1 (Hsa)

Disease: orofaciodigital syndrome I
An orofaciodigital syndrome that is characterized by malformations of the face, oral cavity, and digits, has material basis in X-linked dominant inheritance of the OFD1 gene with lethality in males and is associated with polycystic kidney disease.
Identifier: DOID:0060316
Synonyms: OFD1; OFDS I; oral-facial-digital syndrome, type 1; oral facial digital syndrome, type I; orofaciodigital syndrome 1; orofaciodigital syndrome type1
Parent terms: is a X-linked dominant disease; is a orofaciodigital syndrome
